response to nitrite
Pseudomonas aeruginosa PAO1, Gene Ontology annotations

Any process that results in a change in state or activity of a cell or an organism (in terms of movement, secretion, enzyme production, gene expression, etc.) as a result of a nitrite stimulus.

Identifier: GO:0080033
Parent terms: is a response to nitrogen compound; is a response to oxygen-containing compound
Aspect: biological process
Evidence codes: IMP mutant phenotype

Genes annotated directly (1):
- PA4455 (ABC transporter permease): involved in, IMP PMID:27064218
